Organism: Sus scrofa
Source: Gene Ontology annotations
Aspect: biological process
Evidence codes: IEA electronic annotation

Genes annotated directly (1):
- TAF7 (TATA-box binding protein associated factor 7): involved in, IEA

GO term: negative regulation of MHC class I biosynthetic process
Any process that stops, prevents, or reduces the frequency, rate or extent of the chemical reactions and pathways resulting in the formation of MHC class I.
Identifier: GO:0045344
Synonyms: down regulation of MHC class I biosynthetic process; down-regulation of MHC class I biosynthetic process; downregulation of MHC class I biosynthetic process; negative regulation of major histocompatibility complex class I biosynthesis; negative regulation of major histocompatibility complex class I biosynthetic process; negative regulation of MHC class I anabolism
Parent terms: is a negative regulation of macromolecule biosynthetic process; is a regulation of MHC class I biosynthetic process
Regulates: negatively regulates MHC class I biosynthetic process
